# absent brain ependyma motile cilia

Organism: Mus musculus
Source: Mouse Genome Informatics, Mammalian Phenotype annotations of single-gene genotypes

absence of the tiny, motile hair-like projections from the epithelial cells that line the ventricles in the brain, which beat in concert and to move cerebrospinal fluid

Genes whose perturbation gives this phenotype (4):
- Cfap54 (cilia and flagella associated protein 54): Cfap54<Gt(IST10309B2)Tigm>/Cfap54<Gt(IST10309B2)Tigm> PMID:26224312
- Foxj1 (forkhead box J1): Foxj1<tm1Bph>/Foxj1<tm1Bph> PMID:9739041; Foxj1<tm1Slb>/Foxj1<tm1Slb> PMID:10873152
- Gmnc (geminin coiled-coil domain containing): Gmnc<tm1.1Strc>/Gmnc<tm1.1Strc> PMID:26933123
- Ulk4 (unc-51-like kinase 4): Ulk4<tm1a(KOMP)Wtsi>/Ulk4<tm1a(KOMP)Wtsi> PMID:27445138

Identifier: MP:0011057
Synonyms: absent brain ependyma motile cilium
Parent terms: is a decreased brain ependyma motile cilium number
